fatty acyl-CoA hydrolase activity
Homo sapiens, Gene Ontology annotations

Catalysis of the reaction: a fatty acyl-CoA + H2O = a fatty acid + CoA + H+.

Identifier: GO:0047617
Synonyms: acyl-CoA thioesterase activity; acyl-CoA thiolesterase activity
Parent terms: is a acyl-CoA hydrolase activity
Child terms with annotated genes: medium-chain fatty acyl-CoA hydrolase activity (14); long-chain fatty acyl-CoA hydrolase activity (24); very long-chain fatty acyl-CoA hydrolase activity (4); short-chain fatty acyl-CoA hydrolase activity (7)
Aspect: molecular function
Evidence codes: IBA biological aspect of ancestor; IDA direct assay; IEA electronic annotation; IMP mutant phenotype; ISS sequence or structural similarity; TAS traceable author statement

Genes annotated directly (17):
- ABCD1 (ATP binding cassette subfamily D member 1): enables, IDA PMID:29397936; IDA PMID:33500543
- ABCD2 (ATP binding cassette subfamily D member 2): enables, IDA PMID:29397936
- ABCD3 (ATP binding cassette subfamily D member 3): enables, IDA PMID:29397936
- ACAA2 (acetyl-CoA acyltransferase 2): enables, IMP PMID:25478839
- ACOT1 (acyl-CoA thioesterase 1): enables, IDA PMID:16940157; IBA; IEA
- ACOT11 (acyl-CoA thioesterase 11): enables, TAS PMID:11696000; IDA PMID:22897136
- ACOT13 (acyl-CoA thioesterase 13): enables, IDA PMID:16934754; IDA PMID:19170545; IEA; IBA
- ACOT2 (acyl-CoA thioesterase 2): enables, IDA PMID:10944470; IDA PMID:16940157; IBA; IEA
- ACOT4 (acyl-CoA thioesterase 4): enables, IDA PMID:16141203; IDA PMID:16940157; TAS; IBA; 1 more
- ACOT6 (acyl-CoA thioesterase 6): enables, IBA
- ACOT7 (acyl-CoA thioesterase 7): enables, IEA
- ACOT8 (acyl-CoA thioesterase 8): enables, IDA PMID:10092594; IDA PMID:15194431; TAS; IEA; 1 more
- ACOT9 (acyl-CoA thioesterase 9): enables, ISS; IBA; IEA
- ACSBG2 (acyl-CoA synthetase bubblegum family member 2): enables, IDA PMID:16762313
- BAAT (bile acid-CoA:amino acid N-acyltransferase): enables, IBA; IEA
- LOC344967 (acyl-CoA thioesterase 7 pseudogene): enables, IEA
- PPT2 (palmitoyl-protein thioesterase 2): enables, IDA PMID:9341199

Further genes annotated to more specific terms (12):
ACOT12 CLN5 DESI1 DESI2 HADHA HIBCH MBLAC2 OLAH PLA2G6 PPT1 THEM4 THEM5
